Organism: Homo sapiens
Source: DSigDB
Evidence: text mining of abstracts

Genes named with it (3):
- CYP2C8 (cytochrome P450 family 2 subfamily C member 8): PMID 24046330, 24324259, 20233183, 20233183, 20233183, 20233183
- CASP3 (caspase 3): PMID 20490799, 23502046, 22848370, 22102891, 23708557, 20674069
- TUBE1 (tubulin epsilon 1): PMID 21781284, 21530342, 22320354, 24916062, 23289148, 22733149

Compound: noscapine
